# increased number of heterothallic h+ cells

Organism: Schizosaccharomyces pombe
Source: PomBase single-locus phenotype annotations

A cell population phenotype in which a greater than normal number of cells in an originally homothallic (h90) population express P-specific information from the mat1 locus.

Genes whose perturbation gives this phenotype (4):
- msh3 (DNA mismatch repair protein): swi4-1 (unknown, Not assayed or wild type, cell growth assay) PMID:2076550; msh3delta (deletion, cell growth assay) PMID:1317550
- msh2 (DNA mismatch repair protein): swi8- (unknown, Not assayed or wild type, gel electrophoresis) PMID:7851760
- swi5 (protein Swi5): swi5delta (deletion, Other) PMID:18354497
- swi2 (DNA recombination mediator Swi2): swi2delta (deletion, Other) PMID:18354497

Identifier: FYPO:0001821
Synonyms: increased amount of heterothallic H+ cells
Parent terms: is a cell population phenotype; is a abnormal phenotype
